Set: regulation of protein metabolic process (GO:0051246)
Species: Caenorhabditis elegans
Database: WormEnrichr library GO Biological Process 2018
Set type: genes annotated to a Gene Ontology biological process

Genes (10):
- alx-1 (Apoptosis-linked gene 2-interacting protein X 1)
- bath-41 (BTB and MATH domain-containing protein 41)
- bath-42 (BTB and MATH domain-containing protein 42)
- bath-43
- bath-44 (BTB domain-containing protein)
- cima-1 (Major facilitator superfamily (MFS) profile domain-containing protein)
- mel-26 (Protein maternal effect lethal 26;Protein roadkill)
- ned-8 (Ubiquitin-like protein NEDD8)
- sur-2 (Mediator of RNA polymerase II transcription subunit 23)
- wwp-1 (E3 ubiquitin-protein ligase wwp-1)
